definitive hemopoiesis
Xenopus laevis, Gene Ontology annotations

A second wave of blood cell production that, in vertebrates, generates long-term hemopoietic stem cells that continuously provide erythroid, myeloid and lymphoid lineages throughout adulthood.

Identifier: GO:0060216
Synonyms: definitive haemopoiesis; definitive hematopoiesis
Parent terms: is a hemopoiesis
Aspect: biological process
Evidence codes: IEP expression pattern; ISS sequence or structural similarity

Genes annotated directly (4):
- cxcr4.L (C-X-C motif chemokine receptor 4 L homeolog): acts upstream of or within, IEP PMID:11069075
- cxcr4.S (C-X-C motif chemokine receptor 4 S homeolog): acts upstream of or within, ISS
- zfp36l2.L (ZFP36 ring finger protein-like 2 L homeolog): acts upstream of or within, ISS
- zfp36l2.S (ZFP36 ring finger protein-like 2 S homeolog): acts upstream of or within, ISS
